Organism: Mus musculus
Source: Mouse Genome Informatics, Mammalian Phenotype annotations of single-gene genotypes

Genes whose perturbation gives this phenotype (41):
- H2-K1 (histocompatibility 2, K1, K region): H2-K1<d-em4Dvs>/H2-K1<d-em4Dvs> PMID:29472249; H2-K1<d-em5Dvs>/H2-K1<d-em5Dvs> PMID:29472249; H2-K1<d-em7Dvs>/H2-K1<d-em7Dvs> PMID:29472249
- Tnfsf4 (tumor necrosis factor (ligand) superfamily, member 4): Tnfsf4<tm1Shr>/Tnfsf4<tm1Shr> PMID:14662903
- Ctsb (cathepsin B): Ctsb<tm1Jde>/Ctsb<tm1Jde> PMID:19664906; Ctsb<tm1Jde>/Ctsb<+> PMID:19664906
- Ctsl (cathepsin L): Ctsl<tm1Cptr>/Ctsl<tm1Cptr> PMID:19664906; Ctsl<tm1Cptr>/Ctsl<+> PMID:19664906
- Il1r1 (interleukin 1 receptor, type I): Il1r1<tm1Roml>/Il1r1<tm1Roml> PMID:14693705
- Tcra (T cell receptor alpha chain): Tcra<tm1Mjo>/Tcra<+> PMID:7561698
- Fas (Fas cell surface death receptor): Fas<lpr>/Fas<lpr> PMID:10946317; Fas<lpr>/Fas<lpr> PMID:9094710
- Prf1 (perforin 1 (pore forming protein)): Prf1<tm1Clrk>/Prf1<tm1Clrk> PMID:10946317; Prf1<tm1Sdz>/Prf1<tm1Sdz> PMID:9314549; Prf1<tm1Sdz>/Prf1<+> PMID:9314549
- Rel (Rel proto-oncogene, NFKB subunit): Rel<tm1Hcl>/Rel<tm1Hcl> PMID:14568969
- Sell (selectin, lymphocyte): Sell<tm1Flv>/Sell<+> PMID:14662758
- Cd40lg (CD40 ligand): Cd40lg<tm1Flv>/Cd40lg<tm1Flv> PMID:15467837
- Ciita (class II transactivator): Ciita<tm1Ccum>/Ciita<tm1Ccum> PMID:15446308
- H2 (histocompatibility-2, MHC): H2<h4>/H2<h4> PMID:8350054; H2<h2>/H2<h2> PMID:8350054; H2<b>/H2<b> PMID:8350054; 8 more
- Flicr (Foxp3 regulating long intergenic noncoding RNA): Flicr<em1Doi>/Flicr<em1Doi> PMID:28396406
- Cd86 (CD86 antigen): Cd86<tm1Shr>/Cd86<tm1Shr> PMID:11535635
- Il21r (interleukin 21 receptor): Il21r<tm1Wjl>/Il21r<tm1Wjl> PMID:18779574
- Stat4 (signal transducer and activator of transcription 4): Stat4<tm1Gru>/Stat4<tm1Gru> PMID:15041039; Stat4<tm1Jni>/Stat4<tm1Jni> PMID:15721841
- Ifngr2 (interferon gamma receptor 2): Ifngr2<tm1Pbro>/Ifngr2<tm1Pbro> PMID:11714835
- Ccl4 (C-C motif chemokine ligand 4): Ccl4<em1Narl>/Ccl4<em1Narl> PMID:36863097
- H2-D1 (histocompatibility 2, D region locus 1): H2-D1<b-em4Dvs>/H2-D1<b-em4Dvs> PMID:29472249; H2-D1<b-em1Dvs>/H2-D1<b-em1Dvs> PMID:29472249; H2-D1<b-em2Dvs>/H2-D1<b-em2Dvs> PMID:29472249; 1 more
- Ctss (cathepsin S): Ctss<tm1Eae>/Ctss<tm1Eae> PMID:19664906
- 1700016L21Rik (RIKEN cDNA 1700016L21 gene): 1700016L21Rik<Tg(Itgax-HBEGF/EGFP)57Lan>/0 PMID:17911589
- Ica1 (islet cell autoantigen 1): Ica1<tm1Mdos>/Ica1<tm1Mdos> PMID:11751995
- Ghr (growth hormone receptor): Ghr<tm1Jjk>/Ghr<tm1Jjk> PMID:10614635
- Slc5a2 (solute carrier family 5 (sodium/glucose cotransporter), member 2): Slc5a2<tm1Lex>/Slc5a2<tm1Lex> PMID:23149623
- Tnfrsf1a (tumor necrosis factor receptor superfamily, member 1a): Tnfrsf1a<tm1Mak>/Tnfrsf1a<tm1Mak> PMID:10946317
- Rpl13a (ribosomal protein L13A): Rpl13a<tm1.1Jesc>/Rpl13a<tm1.1Jesc> PMID:27820699
- Ighm (immunoglobulin heavy constant mu): Ighm<tm1Cgn>/Ighm<tm1Cgn> PMID:8920894; Ighm<tm1Cgn>/Ighm<tm1Cgn> PMID:12516557
- Ins1 (insulin I): Ins1<tm1Jja>/Ins1<tm1Jja> PMID:12925730
- Vdr (vitamin D (1,25-dihydroxyvitamin D3) receptor): Vdr<tm1Ska>/Vdr<tm1Ska> PMID:11697802
- Tnfrsf1b (tumor necrosis factor receptor superfamily, member 1b): Tnfrsf1b<tm1Mwm>/Tnfrsf1b<tm1Mwm> PMID:10946317
- Pdcd4 (programmed cell death 4): Pdcd4<tm1Yhcn>/Pdcd4<tm1Yhcn> PMID:17114484
- Ifng (interferon gamma): Ifng<tm1Ts>/Ifng<tm1Ts> PMID:15613333; Ifng<tm1Ts>/Ifng<tm1Ts> PMID:11714835
- mt-Nd2 (NADH dehydrogenase 2, mitochondrial): mt-Nd2<m1> PMID:15692809
- Mertk (MER proto-oncogene tyrosine kinase): Mertk<tm1Gkm>/Mertk<tm1Gkm> PMID:19251650
- Stat6 (signal transducer and activator of transcription 6): Stat6<tm1Jni>/Stat6<tm1Jni> PMID:15721841
- Mpg (N-methylpurine-DNA glycosylase): Mpg<tm1Lds>/Mpg<tm1Lds> PMID:17098815
- Nfkb1 (nuclear factor of kappa light polypeptide gene enhancer in B cells 1, p105): Nfkb1<tm1Bal>/Nfkb1<tm1Bal> PMID:14568969
- B2m (beta-2 microglobulin): B2m<tm1Unc>/B2m<tm1Unc> PMID:16493087; B2m<tm1Unc>/B2m<tm1Unc> PMID:18198358
- Icos (inducible T cell co-stimulator): Icos<tm1Flv>/Icos<tm1Flv> PMID:18292537
- Cd4 (CD4 antigen): Cd4<tm1Knw>/Cd4<tm1Knw> PMID:10725754

Phenotype: decreased susceptibility to autoimmune diabetes
reduced likelihood that an organism will develop inflammatory pancreatic disease resulting from the body attacking and destroying the insulin-producing beta islet cells of the pancreas
Identifier: MP:0004804
Synonyms: increased resistance to autoimmune diabetes; reduced susceptibility to autoimmune diabetes
Parent terms: is a decreased susceptibility to autoimmune disorder
